# cyclin-dependent protein serine/threonine kinase activator activity (GO:0061575)

Organism: Homo sapiens
Source: miEAA, GO Annotations indirect mature

microRNAs (690):
hsa-miR-1200, hsa-miR-1915-5p, hsa-miR-16-5p, hsa-miR-3907, hsa-miR-3163, hsa-miR-6735-3p, hsa-miR-214-5p, hsa-miR-548i, hsa-miR-548ad-5p, hsa-miR-6848-3p, hsa-miR-548x-3p, hsa-miR-6133, hsa-miR-877-3p, hsa-miR-1827, hsa-miR-3190-5p, hsa-miR-5703, hsa-let-7i-5p, hsa-miR-4516, hsa-miR-497-5p, hsa-miR-563, hsa-miR-3189-3p, hsa-miR-6868-3p, hsa-miR-203a-5p, hsa-miR-585-5p, hsa-miR-20b-5p,
hsa-miR-574-3p, hsa-miR-8066, hsa-miR-335-5p, hsa-miR-146a-5p, hsa-miR-124-3p, hsa-miR-6765-5p, hsa-miR-6730-3p, hsa-miR-6507-5p, hsa-miR-4257, hsa-miR-95-3p, hsa-miR-6836-5p, hsa-miR-548au-5p, hsa-miR-6762-5p, hsa-miR-15b-3p, hsa-miR-218-5p, hsa-miR-3148, hsa-miR-296-3p, hsa-let-7c-3p, hsa-miR-4524b-5p, hsa-miR-6739-5p, hsa-miR-155-5p, hsa-miR-6756-5p, hsa-miR-548ae-3p, hsa-miR-3681-3p, hsa-miR-3611,
hsa-miR-5087, hsa-miR-3674, hsa-miR-365a-3p, hsa-miR-195-5p, hsa-miR-200c-3p, hsa-miR-2114-3p, hsa-miR-541-5p, hsa-miR-4531, hsa-miR-4664-5p, hsa-miR-302a-3p, hsa-miR-1207-5p, hsa-miR-758-5p, hsa-miR-1297, hsa-miR-454-3p, hsa-miR-302b-5p, hsa-miR-330-5p, hsa-miR-4326, hsa-miR-19b-3p, hsa-miR-3160-3p, hsa-miR-4434, hsa-miR-4306, hsa-miR-4722-3p, hsa-miR-6748-3p, hsa-miR-4425, hsa-miR-491-3p,
hsa-miR-22-3p, hsa-miR-1234-3p, hsa-miR-548d-5p, hsa-miR-1252-5p, hsa-miR-4662b, hsa-miR-548w, hsa-miR-142-5p, hsa-miR-944, hsa-miR-27a-3p, hsa-miR-192-5p, hsa-miR-518c-5p, hsa-miR-466, hsa-miR-19b-2-5p, hsa-miR-4672, hsa-miR-2467-3p, hsa-miR-181a-5p, hsa-miR-4293, hsa-miR-607, hsa-miR-4756-5p, hsa-miR-3192-5p, hsa-miR-4642, hsa-miR-548f-5p, hsa-miR-6733-5p, hsa-miR-6847-5p, hsa-miR-301b-3p,
hsa-miR-548ar-3p, hsa-miR-668-3p, hsa-miR-558, hsa-miR-505-3p, hsa-miR-4447, hsa-miR-6804-3p, hsa-miR-25-3p, hsa-miR-4756-3p, hsa-miR-548aj-3p, hsa-miR-4421, hsa-miR-7845-5p, hsa-miR-5699-3p, hsa-miR-1253, hsa-let-7e-5p, hsa-miR-154-5p, hsa-miR-485-5p, hsa-miR-193a-3p, hsa-miR-8068, hsa-miR-6127, hsa-miR-6752-5p, hsa-miR-3128, hsa-miR-9-5p, hsa-miR-7106-5p, hsa-miR-4650-3p, hsa-miR-320d,
hsa-miR-559, hsa-miR-5572, hsa-miR-3134, hsa-miR-655-5p, hsa-miR-4647, hsa-miR-4795-5p, hsa-miR-4524a-5p, hsa-miR-6823-3p, hsa-miR-3671, hsa-miR-380-5p, hsa-miR-6838-5p, hsa-miR-708-5p, hsa-miR-508-5p, hsa-miR-4497, hsa-miR-548g-5p, hsa-miR-548az-3p, hsa-miR-4270, hsa-miR-4469, hsa-miR-4503, hsa-miR-212-3p, hsa-miR-6843-3p, hsa-miR-5683, hsa-miR-6864-3p, hsa-miR-567, hsa-miR-16-1-3p,
hsa-miR-3714, hsa-miR-3616-3p, hsa-miR-4485-5p, hsa-miR-34b-3p, hsa-miR-5583-3p, hsa-miR-324-3p, hsa-miR-890, hsa-miR-363-3p, hsa-miR-1293, hsa-miR-6720-5p, hsa-miR-500a-3p, hsa-miR-423-3p, hsa-miR-6855-5p, hsa-miR-324-5p, hsa-miR-6867-3p, hsa-miR-6514-5p, hsa-miR-197-3p, hsa-miR-548n, hsa-miR-513c-5p, hsa-miR-6778-3p, hsa-miR-7152-5p, hsa-miR-19b-1-5p, hsa-miR-6747-3p, hsa-miR-5692a, hsa-miR-138-5p,
hsa-miR-4709-5p, hsa-miR-6816-3p, hsa-miR-152-3p, hsa-miR-6760-5p, hsa-miR-6727-3p, hsa-miR-383-5p, hsa-miR-574-5p, hsa-miR-6747-5p, hsa-miR-576-3p, hsa-miR-6772-3p, hsa-miR-29a-3p, hsa-miR-4802-3p, hsa-miR-4533, hsa-miR-654-5p, hsa-miR-6781-3p, hsa-miR-519d-3p, hsa-miR-3622b-3p, hsa-miR-202-3p, hsa-miR-4740-3p, hsa-miR-29c-3p, hsa-miR-1255a, hsa-miR-100-3p, hsa-miR-6859-5p, hsa-miR-3189-5p, hsa-miR-676-5p,
hsa-miR-4436a, hsa-miR-323b-3p, hsa-miR-185-5p, hsa-miR-1278, hsa-miR-484, hsa-miR-215-5p, hsa-miR-17-5p, hsa-miR-6835-5p, hsa-miR-548az-5p, hsa-miR-6877-3p, hsa-miR-4685-3p, hsa-miR-3929, hsa-miR-548as-5p, hsa-miR-6794-5p, hsa-miR-1225-3p, hsa-miR-96-5p, hsa-miR-545-3p, hsa-let-7a-3p, hsa-miR-204-3p, hsa-miR-5010-3p, hsa-miR-448, hsa-miR-6845-5p, hsa-miR-548h-3p, hsa-miR-1276, hsa-miR-200b-3p,
hsa-miR-320e, hsa-miR-6783-3p, hsa-miR-4646-5p, hsa-miR-6884-5p, hsa-miR-1-3p, hsa-miR-6812-5p, hsa-miR-4694-3p, hsa-miR-6819-5p, hsa-miR-4797-5p, hsa-miR-4644, hsa-miR-4428, hsa-miR-548h-5p, hsa-miR-490-3p, hsa-miR-548a-5p, hsa-miR-1263, hsa-miR-765, hsa-miR-4747-5p, hsa-miR-432-3p, hsa-miR-5585-5p, hsa-miR-369-3p, hsa-miR-876-3p, hsa-miR-6842-5p, hsa-miR-7849-3p, hsa-miR-1296-3p, hsa-miR-221-5p,
hsa-miR-4720-3p, hsa-miR-196b-5p, hsa-miR-548an, hsa-miR-1277-5p, hsa-miR-3668, hsa-miR-4746-3p, hsa-miR-8083, hsa-miR-4633-3p, hsa-miR-7107-5p, hsa-miR-302e, hsa-miR-4715-5p, hsa-miR-340-3p, hsa-miR-6086, hsa-miR-875-3p, hsa-miR-5697, hsa-miR-6802-5p, hsa-miR-548ao-5p, hsa-miR-6129, hsa-miR-6132, hsa-miR-548a-3p, hsa-miR-4510, hsa-miR-6505-5p, hsa-miR-650, hsa-miR-548ap-3p, hsa-miR-4762-5p,
hsa-miR-493-5p, hsa-miR-101-3p, hsa-miR-320a-3p, hsa-miR-186-3p, hsa-miR-4731-5p, hsa-miR-6768-5p, hsa-miR-212-5p, hsa-miR-6754-5p, hsa-miR-1271-5p, hsa-miR-6509-5p, hsa-miR-181b-5p, hsa-miR-548aq-3p, hsa-miR-4275, hsa-miR-320b, hsa-miR-223-5p, hsa-miR-122b-3p, hsa-miR-410-3p, hsa-miR-3660, hsa-miR-593-3p, hsa-miR-3145-5p, hsa-miR-1304-5p, hsa-let-7d-5p, hsa-miR-378a-3p, hsa-miR-5706, hsa-miR-5682,
hsa-miR-4295, hsa-miR-8080, hsa-let-7b-5p, hsa-miR-142-3p, hsa-miR-548b-5p, hsa-miR-3927-3p, hsa-miR-877-5p, hsa-miR-338-3p, hsa-miR-27b-3p, hsa-miR-1233-3p, hsa-miR-653-3p, hsa-miR-1228-3p, hsa-miR-4790-3p, hsa-miR-3074-5p, hsa-miR-6499-3p, hsa-miR-22-5p, hsa-miR-7852-3p, hsa-miR-6512-3p, hsa-miR-5192, hsa-miR-507, hsa-miR-16-2-3p, hsa-miR-92a-3p, hsa-miR-548am-3p, hsa-miR-3191-5p, hsa-miR-4782-5p,
hsa-miR-216b-3p, hsa-miR-5680, hsa-miR-548ar-5p, hsa-miR-8073, hsa-miR-4524a-3p, hsa-miR-8069, hsa-miR-548ac, hsa-miR-372-3p, hsa-miR-6077, hsa-miR-7703, hsa-miR-301a-3p, hsa-miR-1199-5p, hsa-miR-186-5p, hsa-miR-4472, hsa-miR-4804-3p, hsa-miR-593-5p, hsa-miR-4282, hsa-miR-7112-3p, hsa-miR-7706, hsa-miR-3622b-5p, hsa-miR-4735-3p, hsa-miR-744-3p, hsa-miR-3672, hsa-miR-1246, hsa-miR-2467-5p,
hsa-miR-3666, hsa-miR-608, hsa-miR-362-5p, hsa-miR-19a-5p, hsa-miR-340-5p, hsa-miR-4786-5p, hsa-miR-1321, hsa-miR-7113-3p, hsa-miR-520e-3p, hsa-let-7a-5p, hsa-miR-5197-3p, hsa-miR-1250-3p, hsa-miR-3622a-3p, hsa-miR-367-3p, hsa-miR-450b-5p, hsa-miR-548am-5p, hsa-miR-1468-3p, hsa-miR-6729-5p, hsa-miR-6800-5p, hsa-miR-519a-3p, hsa-miR-6878-5p, hsa-miR-195-3p, hsa-miR-1257, hsa-miR-4261, hsa-miR-4287,
hsa-miR-342-3p, hsa-miR-3173-3p, hsa-miR-548ap-5p, hsa-miR-1909-3p, hsa-miR-548t-5p, hsa-miR-18a-5p, hsa-miR-5589-3p, hsa-miR-425-5p, hsa-miR-28-5p, hsa-miR-323a-5p, hsa-let-7g-5p, hsa-miR-107, hsa-miR-29b-3p, hsa-miR-941, hsa-miR-6824-3p, hsa-miR-211-5p, hsa-miR-6891-5p, hsa-miR-196a-5p, hsa-miR-4517, hsa-miR-4477a, hsa-miR-4643, hsa-miR-224-5p, hsa-miR-122-3p, hsa-miR-4303, hsa-miR-15a-5p,
hsa-miR-133b, hsa-miR-562, hsa-miR-6885-3p, hsa-miR-4696, hsa-miR-2861, hsa-miR-548v, hsa-miR-8063, hsa-miR-4803, hsa-miR-548ah-3p, hsa-miR-6130, hsa-miR-6803-5p, hsa-miR-3179, hsa-miR-3680-3p, hsa-miR-4262, hsa-miR-5699-5p, hsa-miR-4666a-3p, hsa-miR-1237-3p, hsa-miR-6792-3p, hsa-miR-2682-3p, hsa-let-7a-2-3p, hsa-miR-548ah-5p, hsa-miR-649, hsa-miR-130b-3p, hsa-miR-33a-3p, hsa-miR-302d-5p,
hsa-miR-1243, hsa-miR-6744-5p, hsa-miR-34a-5p, hsa-miR-181d-5p, hsa-miR-891b, hsa-miR-3612, hsa-miR-31-5p, hsa-miR-520d-3p, hsa-miR-548f-3p, hsa-miR-302d-3p, hsa-miR-200b-5p, hsa-miR-615-3p, hsa-miR-4781-3p, hsa-miR-302c-3p, hsa-miR-6516-5p, hsa-miR-603, hsa-miR-526b-3p, hsa-miR-30c-5p, hsa-miR-3609, hsa-miR-6871-3p, hsa-miR-4441, hsa-miR-4748, hsa-miR-3202, hsa-miR-548b-3p, hsa-miR-4677-5p,
hsa-miR-24-3p, hsa-miR-6831-5p, hsa-miR-6873-5p, hsa-miR-4691-5p, hsa-miR-382-5p, hsa-miR-6827-3p, hsa-miR-6819-3p, hsa-miR-4526, hsa-miR-191-5p, hsa-miR-6751-3p, hsa-miR-3125, hsa-miR-6722-3p, hsa-miR-556-5p, hsa-miR-4537, hsa-miR-4511, hsa-miR-5590-3p, hsa-let-7g-3p, hsa-miR-6073, hsa-miR-6751-5p, hsa-miR-192-3p, hsa-miR-651-3p, hsa-miR-6884-3p, hsa-miR-429, hsa-miR-2116-5p, hsa-miR-4269,
hsa-miR-93-5p, hsa-miR-3147, hsa-miR-1976, hsa-miR-5589-5p, hsa-miR-6766-5p, hsa-miR-548av-5p, hsa-miR-2276-3p, hsa-miR-548ay-5p, hsa-miR-513a-5p, hsa-miR-3170, hsa-miR-4500, hsa-miR-4779, hsa-miR-6089, hsa-miR-5692b, hsa-miR-302b-3p, hsa-miR-548y, hsa-miR-548t-3p, hsa-miR-7110-5p, hsa-miR-548bb-3p, hsa-miR-7-5p, hsa-miR-6818-5p, hsa-miR-4796-3p, hsa-miR-20a-5p, hsa-miR-646, hsa-miR-520c-3p,
hsa-miR-500b-5p, hsa-miR-548o-5p, hsa-miR-548aq-5p, hsa-miR-6867-5p, hsa-miR-610, hsa-miR-18b-5p, hsa-let-7f-5p, hsa-miR-548ae-5p, hsa-miR-548ax, hsa-miR-3613-3p, hsa-miR-6874-5p, hsa-miR-4709-3p, hsa-miR-98-5p, hsa-miR-4649-5p, hsa-miR-6770-5p, hsa-miR-4691-3p, hsa-miR-3973, hsa-miR-9-3p, hsa-miR-3976, hsa-miR-4325, hsa-miR-520a-3p, hsa-miR-132-3p, hsa-miR-320c, hsa-miR-26a-5p, hsa-miR-193b-3p,
hsa-miR-4483, hsa-miR-3940-5p, hsa-miR-548bb-5p, hsa-miR-147a, hsa-miR-665, hsa-miR-4666a-5p, hsa-miR-3919, hsa-miR-3188, hsa-miR-34a-3p, hsa-miR-4279, hsa-miR-374a-5p, hsa-miR-92b-3p, hsa-miR-19a-3p, hsa-miR-656-3p, hsa-miR-6847-3p, hsa-miR-423-5p, hsa-miR-1343-3p, hsa-miR-95-5p, hsa-miR-548j-5p, hsa-miR-744-5p, hsa-miR-3139, hsa-miR-198, hsa-miR-6764-3p, hsa-miR-1248, hsa-miR-6765-3p,
hsa-miR-206, hsa-miR-766-3p, hsa-miR-377-5p, hsa-miR-3200-5p, hsa-miR-21-3p, hsa-miR-3941, hsa-miR-516b-5p, hsa-miR-4682, hsa-miR-6875-5p, hsa-miR-153-5p, hsa-let-7c-5p, hsa-miR-6715b-5p, hsa-miR-892b, hsa-miR-6809-5p, hsa-miR-4458, hsa-miR-32-5p, hsa-miR-1199-3p, hsa-miR-4733-5p, hsa-miR-557, hsa-miR-1299, hsa-miR-4668-3p, hsa-miR-34c-5p, hsa-miR-4651, hsa-miR-182-5p, hsa-miR-3922-5p,
hsa-miR-342-5p, hsa-miR-6511a-5p, hsa-miR-1193, hsa-miR-4521, hsa-miR-100-5p, hsa-miR-5692c, hsa-miR-377-3p, hsa-miR-4708-5p, hsa-miR-1281, hsa-miR-93-3p, hsa-miR-4716-3p, hsa-miR-3650, hsa-miR-181c-5p, hsa-miR-145-3p, hsa-miR-15b-5p, hsa-miR-6134, hsa-miR-326, hsa-miR-8054, hsa-miR-545-5p, hsa-miR-544b, hsa-miR-4669, hsa-miR-3916, hsa-miR-3135a, hsa-miR-548k, hsa-miR-548aw,
hsa-miR-138-1-3p, hsa-miR-3153, hsa-miR-3663-5p, hsa-miR-1910-3p, hsa-miR-625-5p, hsa-miR-548c-3p, hsa-miR-548z, hsa-miR-455-3p, hsa-miR-106b-5p, hsa-miR-663b, hsa-miR-548d-3p, hsa-miR-449a, hsa-miR-144-3p, hsa-miR-4758-3p, hsa-miR-4426, hsa-miR-4668-5p, hsa-miR-2392, hsa-miR-1266-3p, hsa-miR-4429, hsa-miR-6500-5p, hsa-miR-5009-3p, hsa-miR-590-3p, hsa-miR-4802-5p, hsa-miR-7162-3p, hsa-miR-500a-5p,
hsa-miR-548x-5p, hsa-miR-548ab, hsa-miR-4739, hsa-miR-4789-3p, hsa-miR-5196-5p, hsa-miR-8060, hsa-miR-378a-5p, hsa-miR-6500-3p, hsa-miR-4487, hsa-miR-548aa, hsa-miR-374b-5p, hsa-miR-4478, hsa-miR-520b-3p, hsa-miR-204-5p, hsa-miR-541-3p, hsa-miR-514b-5p, hsa-miR-424-5p, hsa-miR-6792-5p, hsa-miR-4699-5p, hsa-miR-6849-3p, hsa-miR-302a-5p, hsa-miR-103a-3p, hsa-miR-4311, hsa-miR-4272, hsa-miR-216a-3p,
hsa-miR-3975, hsa-miR-519c-3p, hsa-miR-200a-5p, hsa-miR-26b-5p, hsa-miR-183-5p, hsa-miR-1249-5p, hsa-miR-130a-3p, hsa-miR-4464, hsa-miR-133a-3p, hsa-miR-8064, hsa-miR-5000-3p, hsa-miR-298, hsa-miR-503-5p, hsa-miR-548j-3p, hsa-miR-106a-5p, hsa-miR-548c-5p, hsa-miR-3648, hsa-miR-6797-5p, hsa-miR-3926, hsa-miR-3157-5p, hsa-miR-4465, hsa-miR-6719-3p, hsa-miR-548ak, hsa-miR-494-3p, hsa-miR-922,
hsa-miR-373-3p, hsa-miR-519b-3p, hsa-miR-5587-5p, hsa-miR-6737-5p, hsa-miR-6501-5p, hsa-miR-548aj-5p, hsa-miR-548e-3p, hsa-miR-9500, hsa-miR-3126-5p, hsa-miR-4280, hsa-miR-1255b-5p, hsa-miR-548s, hsa-miR-128-3p, hsa-miR-6828-5p, hsa-miR-8076
